Organism: Mus musculus (genes given as human orthologs)
Source: Harmonizome dataset Allen Brain Atlas Adult Mouse Brain Tissue Gene Expression Profiles
Set type: tissue
Association: gene-tissue associations by differential expression of gene across tissues
Measurement: gene expression by in situ hybridization

High expression (502):
SYT6, ZNF667, IL36R, DOCK2, PNOC, UPK3BL1, TEX56P, SNX31, LOC728637, TXNDC2, SH3GL3, APOBEC4, ZC3H12D, TMEM86A, TAC3, IKZF2, EBNA1BP2, TRIM55, CFAP276, TFAP2E, TRPM5, CCNB3, ZNF655, SYCE1, CA13,
SEC61A2, TMEM215, SPATA19, HNRNPH3, ZMYM6, NT5C1B, DSCAM, CRIM1, NPL, ESR1, PPAN, PIERCE2, PEX7, SGCG, NIPAL2, ANKRD27, TNFRSF13C, PLA2G4F, FMO5, RBBP9, PCDH18, GPR22, RBM12, DICER1, ZBTB33,
DOCK6, ANKRD1, GRIK1, GALNT5, ESR2, SCN5A, CD209, STKLD1, LOC101929327, METTL1, SACK1B, NUP205, HDGFL3, IL36A, EEF1B2, CEACAM20, OR51A7, TMEM179, RNPEP, SCML4, AUNIP, ADGRG1, GPX6, MSLN, MB,
LOXL2, OR5A1, ARMC2, PCDH17, TMEM256, ALDH1B1, MYO1A, MSL3, FGF2, NASP, RNF133, GABRG1, LENG9, OTOR, ERBB4, TLR8, SRSF1, DSG4, SETD1A, SELENBP1, ECEL1, POLR3B, MEFV, GNAI2, PCDH8,
ABCD1, ARVCF, RXFP3, RAB27B, FAM53A, STX11, GDPD2, RGS17, OTOF, IBA57, OR4K5, MFSD2A, TAF1A, PDZRN4, AAMP, GALR1, FPGS, TRO, OSCP1, FOXF1, FAM221B, EBF2, IFI44L, CFDP1, RIPK1,
NPB, ITGAM, CYP17A1, AP4M1, SLC12A1, SLC28A3, ATXN10, RYBP, ITGB3, FYB2, HUS1B, SLC30A5, FSTL5, FGF17, CATSPER3, FOXM1, CATSPERG, CABYR, ANKRD45, MRGPRD, PPP1R3A, ZMYM5, KRT6B, TMED1, GABRB1,
ADH5, SPINDOC, DBR1, ALOX15, HK3, TEX22, GPR101, PLXNC1, ALG10, GAD2, LHFPL4, MAGOHB, XPR1, DYNLT2B, PDS5B, DCLRE1A, GGA2, HAUS6, CTC1, NPFF, CHRNA10, SLC40A1, FREY1, KMT2B, NPHP1,
GREB1, MRPL41, SLC28A1, GLG1, RPS23, PPM1M, PROM1, AR, SYCE3, MARCHF3, MS4A2, PNCK, MYG1, SEMA4D, PGRMC1, IFT74, FBXL8, ADAMTS18, NR2E1, RPS3, SYTL4, GEMIN5, COP1, RCN1, TRPM6,
SQOR, ZNF773, DOCK10, TMPRSS15, CEP68, SOFU1, OPRK1, JMY, SNAI3, TIMP2, MARVELD2, ABHD17A, BUB1B, PCCA, FAM120C, EXOSC6, PRMT1, RBM27, PLEKHA3, PHC3, TDRD6, FBXL18, UCN3, MESD, CENPH,
GALNT16, RIIAD1, SLC15A4, SNAPC2, RRS1, SLC32A1, CADM1, ISYNA1, RWDD2A, ESYT3, ULK3, CPT1B, ZNF250, DCP1B, SHC2, WDR33, CENPM, FGFRL1, DPY19L2, NENF, TMED5, CADPS2, NLRC5, GLYR1, NKAPD1,
PCDH11X, PIANP, P2RY1, CHKA, OIT3, ADCY6, TAB3, GPC3, CPSF4, MIEF2, CIB2, KAT14, CLCF1, FAM110A, CES3, CRB1, PGR, COQ8B, FBXO10, SLA2, MOXD1, ATXN7L3B, SEMA3C, IQCE, GOLGA4,
MYL2, CAPS2, HSD11B1, ASCL1, KLHL21, HSBP1, N4BP1, PDGFRA, WDR11, TLR9, BCCIP, LOC101929469, IFNA4, HYPK, VCL, L3MBTL1, SLC30A1, CYP4A22, LGALS2, COLEC11, TSR2, IL10, DDX52, ASB7, HMGXB3,
DLX6, SEC31B, ALK, ARMC12, CAND1, CRH, NRP1, XPO1, ALDH3A1, SPMIP10, KAZN, ERGIC2, ZHX3, ANKRD65, COL25A1, LRIF1, CRHR2, MARCHF7, A1BG, CIRBP, ERBIN, RGS2, PHLPP2, P2RY2, YDJC,
GALC, CMIP, LGSN, PHF13, CD300LG, CD99L2, EFCC1, CNGA1, SEC22A, CEP170, VN1R4, REV3L, TOPORS, EED, NR2F1, TSC2, PUS7, NKG7, MOB1A, CDK5RAP1, PDE1C, TNFSF18, BAIAP2L2, INTS14, TCF3,
TXNDC5, STK25, NEMP2, SESN2, S1PR3, CUTC, USPL1, GALR2, PEX12, TENT5A, ZNF383, TFR2, HAP1, GPX1, CALCR, WNT16, XRRA1, IBSP, RBBP6, SOX4, STOX1, PLAUR, HOXA10, SLC11A1, TMEM229A,
KCNK16, GPR55, EPM2AIP1, ZFP64, NUSAP1, FUBP1, TMPRSS7, CDK18, TP53BP1, PTBP1, NGB, PNMA8B, LRRC52, MAP3K1, DENND2C, OXT, SLC9A6, GPR19, ZNF287, HTR7, ADCK5, SEZ6L, ZBTB34, UNC5D, PRF1,
NT5E, MAP1S, NIPAL3, GJB3, MRM2, GGCX, MINDY4, GRID1, MTHFD1, N4BP2L1, RNASET2, KLHL29, TMEM200A, DNAH1, SLC43A3, EIF4EBP1, RGS20, PAX1, GRK4, MEST, CCDC17, COMMD8, AVP, FFAR3, LTA4H,
NSG2, ZNF689, PDILT, NAT10, BLOC1S6, TRRAP, XPC, ZFYVE27, WDR45B, PTPRG, GGA1, TSKU, IL18RAP, PBX1, CACNA1D, NUP37, ZSWIM5, TMEFF2, ZBTB14, CASD1, C16orf54, BEX1, CD300C, XDH, KCNK18,
SLMAP, NDFIP1, USP29, GTF2H3, HCAR2, TOX4, C17orf58, PRKG1, CPLANE2, BRME1, R3HDML, CLK3, SYT10, MTTP, PHKA1, TCF21, NPHP3, GPR17, XPA, TBC1D16, PTPN23, HSF2BP, TAF15, RPS21, ZNF25,
CTH, DNAAF6, C4orf33, USP11, TRPC5, MIXL1, GNPDA2, BRD1, MST1, SPOUT1, OAS2, MED28, ABCB7, AGER, SENP7, P3H3, PACC1, TXNRD3, NAGS, ARHGAP4, HIRIP3, HMGB4, KLHDC8B, CERS5, BTG4,
GLI3, CHRNA9

Low expression (411):
B3GALT4, ASB12, KRT73, ADAM18, IQCK, TMEM221, LRRC14B, USP51, NOD2, H2BC7, BLZF1, PIGG, CYP39A1, KANK2, CD164L2, ABHD16B, PCDHA2, GINS3, TAS1R2, SOCS4, CLYBL, TTBK1, ZFP69, NUP54, KIAA0825,
RTP2, UTP14A, PINX1, MORN5, PRSS38, KCNU1, ENDOV, YAE1, JAG1, PTGIS, PLA2G4B, NOTUM, PACSIN3, PADI1, PLA2G2D, PRDX4, CD177, RAB2B, SMYD4, MCM9, FAM124B, C1R, SERPINB9, TMEM52B, NLRP2,
CLEC12B, LAMC2, MSANTD1, ALG1, CYP2C8, EHMT2, CEP192, RAB32, CCNO, SPATA20, HERPUD2, TARM1, ARHGEF37, POLH, SULT2B1, MBD1, TMEM225, SLC22A16, LRRIQ3, HPGD, ZC4H2, ADGRF2P, MZB1, PAN2, YTHDF1,
TANC1, C17orf67, PAQR3, HEMK1, CNTF, RHOH, STAP2, LRIT1, MELTF, ERCC6L2, USP44, CRISP1, DUOXA2, TNFSF4, CLEC4F, CASQ1, KLHL42, IQUB, KLHL27, COQ6, DCK, CKMT2, TNFRSF25, COQ9, HOXC4,
KRT25, MROH6, TADA1, ZBTB42, MLXIPL, ZNF382, MREG, PIPOX, LPAR3, SLC25A46, TMEM139, RIGI, THAP1, ARHGAP9, LOC102723903, C18orf54, CLIC3, URB1, LYSET, FBXL15, IL11RA, GPCPD1, OTOP2, MRPL11, CLDN22,
C2orf76, BRD9, APLNR, NAALADL2, CCDC157, INO80D, ERCC6L, MOCOS, CDON, ELOVL2, SIX6, ZSCAN30, SUCNR1, GML, ITGB3BP, GZMA, NFYA, EML4, NBEAL2, HAPLN2, CXXC5, COX11, GAB3, MIDEAS, KCNE2,
HIF1AN, G6PC2, SLC10A6, PCDHB16, MINDY3, TMEM87A, OXLD1, TRMT9B, LAMTOR3, CSTPP1, FAM162B, HARBI1, SLC25A5, OSR1, GFRAL, TIPRL, SLAMF9, MYOM2, OR13D1, HMGCL, PPM1B, ANKRD12, SMC2, SDHAF3, RPA2,
NAA20, C8orf58, PATJ, NFATC4, KIF13B, ATP6V0D2, CFAP119, BDKRB1, MUCL3, DMRTB1, CABP2, WASHC5, PPP4R3B, ANKRD33B, POU4F3, SCFD2, DMRTC2, PPM1K, ZIC2, RHOF, NKPD1, MBD2, CMTM3, ZNF358, SLCO4A1,
TMEM9B, MOB3A, NFAM1, CLDN10, RPGRIP1, DOCK3, RTEL1, LRMDA, FOXO4, FMO4, GTPBP3, WWP1, OR1J1, SNX5, ZRANB3, AGTPBP1, CYSLTR1, LIM2, HAS3, TEX55, OR4E2, GALE, NTNG2, PSMB3, CRYGB,
FMR1, RBL2, TDRD9, ACOT9, ADAP2, SHOX2, SLC30A3, TRIM29, TMEM232, DGKZ, ZC3HAV1L, IFIT2, SCNN1B, CNOT4, TNS4, SWSAP1, VSIG8, LRRC57, DHRS7, NLRP10, ZNF559-ZNF177, ELL2, AMBN, FAM234A, SIAH2,
GLE1, UPK3B, ZNF438, TFDP2, PHPT1, NFIB, ERF, SPRED2, LAS1L, SERPIND1, CDC42BPB, TICAM2, TRIM16, CHRNA5, SLU7, BARX1, SELENOI, SPACA9, FHIP1A, WRAP53, CDK5RAP2, DIABLO, TUBD1, OTUD4, S100A9,
ELOC, AHNAK2, CSTF1, LSMEM1, TMEM69, KPNA1, CPN2, TMEM267, PPM1L, GALNT9, PTGDR2, KANK4, GTF2E1, ACTC1, TSEN54, BEST2, PGF, OSTN, FAM78A, PIN1, PRSS56, PDZK1, ATP7B, LRIG2, MEX3A,
BTBD9, MYH3, RTN4RL2, CHCT1, PIGB, ADORA2B, CATSPERD, VMP1, AZIN1, POLRMT, KLB, RIBC1, PGGT1B, SLC5A6, ZNF282, ADTRP, UBXN1, AKT1S1, CDC42BPG, RHOJ, APBB1, SSU72, YEATS4, URB2, NKAP,
ZNF175, ABRAXAS1, PODN, ARRDC2, SLC17A7, TLE3, HOXD12, ABHD6, ANAPC13, FREM2, TRIM7, PPIG, OR4D6, PIH1D1, LRRC56, FZD9, NCF1, CPEB1, IP6K3, MRC2, COG4, ZMAT3, GNPTAB, KDM8, FAM228B,
GDF10, KIF1C, STARD13, METTL15, C1QTNF3, B3GNT3, MEP1A, NUP133, GAS1, UBL4A, CSHL1, PSMC3, ACYP1, MCM2, TEDC2, SLC24A4, ZBTB10, PDHX, RUSC2, C1orf146, EIF2B4, WDFY2, CACNB4, FAM110D, SLC38A9,
MARVELD3, CWF19L2, FPR2, TRDN, HSPBAP1, PEDS1, PPARG, GATA6, MAD2L1BP, TMEM184C, NR1D1, ENO1, VNN1, MED22, GLMP, PLAC1, CPM, SNX11, ZNF420, TMCO4, LTB, NOL10, UEVLD, TEX28, TSEN15,
TADA2A, SRSF9, CDS1, TAF5L, FBXO40, ADAMTS3, SYVN1, TRIM37, AVPR2, ASF1A, CBLN3

Set: Bed nuclei of the stria terminalis, posterior division, interfascicular nucleus
